Organism: Homo sapiens
Source: Harmonizome dataset GO Molecular Function Annotations 2025
Set type: molecular function
Association: gene-molecular function associations from curated gene annotations
Measurement: association by literature curation

Genes (8):
- NTRK1 (neurotrophic receptor tyrosine kinase 1)
- NTRK3 (neurotrophic receptor tyrosine kinase 3)
- HAP1 (huntingtin associated protein 1)
- PCSK6 (proprotein convertase subtilisin/kexin type 6)
- NGFR (nerve growth factor receptor)
- SORT1 (sortilin 1)
- FURIN (furin, paired basic amino acid cleaving enzyme)
- NTRK2 (neurotrophic receptor tyrosine kinase 2)

Set: neurotrophin binding
Interacting selectively and non-covalently with a neurotrophin, any of a family of growth factors that prevent apoptosis in neurons and promote nerve growth. (Gene Ontology, GO_0043121)
Link: http://amigo.geneontology.org/amigo/term/GO:0043121
